glycolipid biosynthetic process
Homo sapiens, miEAA, miRPathDB GO Biological process mature

microRNAs (2):
- hsa-miR-4526
- hsa-miR-29b-3p
